Organism: Caenorhabditis elegans
Source: WormEnrichr library Coexpression Predicted GO Molecular Function 2018
Set type: genes predicted for the term from their co-expression with genes already linked to it

Genes (200):
nhr-6, npr-4, klp-4, ida-1, cmk-1, tyra-3, ser-7, flp-9, flp-11, lgc-30, snt-7, marc-5, dlk-1, lgc-50, rab-3, unc-36, tmc-1, F21D12.3, tbc-8, twnk-1, cccp-1, syd-1, nac-3, scd-2, kcnl-4,
kcnl-1, lin-18, shw-1, H10E21.5, klu-1, camt-1, ser-3, unc-31, snt-5, unc-43, unc-58, sulp-1, lgc-46, tax-6, flp-1, cpna-5, saeg-1, unc-14, exp-2, unc-13, trk-1, cest-26, glr-3, glr-5, gbb-2,
pef-1, ubc-21, che-7, sbt-1, tpa-1, lin-14, unc-2, tig-2, cal-4, npr-16, glc-4, pde-1, ncx-4, dyn-1, mod-1, slo-2, unc-80, cca-1, gar-3, flp-18, hif-1, deg-3, zyx-1, unc-9, kin-2,
dop-3, trp-2, mec-2, kvs-1, npr-28, rab-37, jun-1, snt-3, C01C4.3, snt-1, F10E7.9, aat-5, sad-1, cdkl-1, M03C11.1, gar-2, lgc-58, Y92H12A.2, dop-1, unc-103, cho-1, dop-5, unc-10, ser-2, shl-1,
cka-2, unc-49, gpa-3, gar-1, sta-1, cest-19, ckk-1, gpa-14, cha-1, lgc-39, lgc-38, odr-3, shk-1, flp-13, lron-14, gbb-1, twk-29, egl-3, mec-1, tag-180, inx-1, pept-3, egl-21, plc-1, mgl-3,
npr-27, pde-4, mec-4, lgc-57, avr-15, pitp-1, dat-1, odr-10, dgk-1, daf-37, kcc-2, egl-19, gnrr-4, pdfr-1, unc-104, cpna-4, slo-1, ccb-1, lgc-41, clip-1, tbc-16, tom-1, dkf-2, kcnl-2, egl-36,
amt-3, gpcp-1, kcnl-3, Y42A5A.1, eat-4, ckr-2, twk-43, trp-1, sem-4, unc-18, egl-2, hecw-1, avr-14, kvs-3, cdk-14, jnk-1, npr-18, arrd-17, ser-4, twk-17, mgl-2, ptl-1, npr-3, glc-3, cat-1,
mef-2, flp-7, seb-3, abts-3, lgc-56, kin-29, unc-47, egl-23, ubc-17, aex-3, snt-4, gpa-2, unc-77, klu-2, aex-6, gem-1, acr-19, unc-7, fbxl-1, F43C9.2, egl-47, dop-2, unc-25, gpa-7, twk-7

Gene list: chloride channel activity (GO:0005254)
